PMC5889750 F5
Homo sapiens, Enrichr library PFOCR Pathways 2023

Study: PMC5889750
Set type: genes read from a pathway figure of a published paper
Resource: https://pfocr.wikipathways.org/

Genes (10):
- PDK1 (pyruvate dehydrogenase kinase 1)
- NEDD4 (NEDD4 E3 ubiquitin protein ligase)
- GRB2 (growth factor receptor bound protein 2)
- BAD (BCL2 associated agonist of cell death)
- STAT3 (signal transducer and activator of transcription 3)
- PXN (paxillin)
- JAK2 (Janus kinase 2)
- IGF1 (insulin like growth factor 1)
- GRB10 (growth factor receptor bound protein 10)
- JAK1 (Janus kinase 1)
